Organism: Mus musculus
Source: miEAA, NPInter precursor

microRNAs (3):
- mmu-mir-214
- mmu-mir-212
- mmu-mir-150

microRNA set: NONMMUG017977
